# MARVELD1

Organism: Homo sapiens
Source: miEAA, NPInter mature

microRNAs (26):
- hsa-miR-449b-3p
- hsa-miR-518c-3p
- hsa-miR-34b-3p
- hsa-miR-141-3p
- hsa-miR-374a-3p
- hsa-miR-619-3p
- hsa-miR-548p
- hsa-miR-22-3p
- hsa-miR-548v
- hsa-miR-370-3p
- hsa-miR-449a
- hsa-miR-34c-3p
- hsa-miR-34a-3p
- hsa-miR-1200
- hsa-miR-3116
- hsa-miR-449c-3p
- hsa-miR-423-5p
- hsa-miR-671-3p
- hsa-miR-124-3p
- hsa-miR-1183
- hsa-miR-3154
- hsa-miR-200a-3p
- hsa-miR-501-3p
- hsa-miR-3119
- hsa-miR-197-3p
- hsa-miR-500a-3p
